20018718-TableS2
Homo sapiens, Harmonizome dataset GeneSigDB Published Gene Signatures

Study: PMID:20018718
Link: http://genesigdb.org/genesigdb/signaturedetail.jsp?signatureId=20018718-TableS2
Set type: PubMedID
Association: gene-PubMedID associations by PubMedID of publication reporting gene signature
Measurement: association by data aggregation

Genes (116):
- TRIB3 (tribbles pseudokinase 3)
- BAHCC1 (BAH domain and coiled-coil containing 1)
- MEIS1 (Meis homeobox 1)
- PLAAT4 (phospholipase A and acyltransferase 4)
- PHC3 (polyhomeotic homolog 3)
- MBP (myelin basic protein)
- ZNF596 (zinc finger protein 596)
- TRIB1 (tribbles pseudokinase 1)
- TEX13A (testis expressed 13A)
- DDIT4 (DNA damage inducible transcript 4)
- FCRLA (Fc receptor like A)
- CHRNB3 (cholinergic receptor nicotinic beta 3 subunit)
- APP (amyloid beta precursor protein)
- CDC42SE2 (CDC42 small effector 2)
- LPP (LIM domain containing preferred translocation partner in lipoma)
- BICC1 (BicC family RNA binding protein 1)
- GINS4 (GINS complex subunit 4)
- CECR9 (cat eye syndrome chromosome region, candidate 9)
- DRICH1 (aspartate rich 1)
- ZFAND2A (zinc finger AN1-type containing 2A)
- ACTA2 (actin alpha 2, smooth muscle)
- SEMA5A (semaphorin 5A)
- ZCWPW2 (zinc finger CW-type and PWWP domain containing 2)
- TBX5 (T-box transcription factor 5)
- TTLL5 (tubulin tyrosine ligase like 5)
- FCRL2 (Fc receptor like 2)
- FOS (Fos proto-oncogene, AP-1 transcription factor subunit)
- CBS (cystathionine beta-synthase)
- GLS2 (glutaminase 2)
- ACRV1 (acrosomal vesicle protein 1)
- OLAH (oleoyl-ACP hydrolase)
- CFAP299 (cilia and flagella associated protein 299)
- ANXA10 (annexin A10)
- FAM111B (FAM111 trypsin like peptidase B)
- RBM3 (RNA binding motif protein 3)
- YPEL1 (yippee like 1)
- KYNU (kynureninase)
- PEX6 (peroxisomal biogenesis factor 6)
- CCT5 (chaperonin containing TCP1 subunit 5)
- DLGAP1 (DLG associated protein 1)
- QKI (QKI, KH domain containing RNA binding)
- MRTO4 (MRT4 homolog, ribosome maturation factor)
- LRRC7 (leucine rich repeat containing 7)
- SDCCAG8 (SHH signaling and ciliogenesis regulator SDCCAG8)
- TRIM15 (tripartite motif containing 15)
- C2CD3 (C2 domain containing 3 centriole elongation regulator)
- FRZB (frizzled related protein)
- ST18 (ST18 C2H2C-type zinc finger transcription factor)
- ANXA1 (annexin A1)
- ZC2HC1A (zinc finger C2HC-type containing 1A)
- GAREM1 (GRB2 associated regulator of MAPK1 subtype 1)
- ZNF507 (zinc finger protein 507)
- AK2 (adenylate kinase 2)
- LAIR2 (leukocyte associated immunoglobulin like receptor 2)
- SPX (spexin hormone)
- FAM20A (FAM20A golgi associated secretory pathway pseudokinase)
- TAF6L (TATA-box binding protein associated factor 6 like)
- GCLM (glutamate-cysteine ligase modifier subunit)
- CHD9 (chromodomain helicase DNA binding protein 9)
- RNLS (renalase, FAD dependent amine oxidase)
- AHDC1 (AT-hook DNA binding motif containing 1)
- CHAC1 (ChaC glutathione specific gamma-glutamylcyclotransferase 1)
- PCDH10 (protocadherin 10)
- TAB3 (TGF-beta activated kinase 1 (MAP3K7) binding protein 3)
- LINC00630 (long independently transcribed non-coding RNA 630)
- MBD5 (methyl-CpG binding domain protein 5)
- ANKRD12 (ankyrin repeat domain 12)
- ST6GALNAC3 (ST6 N-acetylgalactosaminide alpha-2,6-sialyltransferase 3)
- BACH2 (BACH transcriptional regulator 2)
- WAPL (WAPL cohesin release factor)
- PCDH11Y (protocadherin 11 Y-linked)
- USF3 (upstream transcription factor family member 3)
- LEPR (leptin receptor)
- MYO9A (myosin IXA)
- VEGFA (vascular endothelial growth factor A)
- IFI44 (interferon induced protein 44)
- TMEM232 (transmembrane protein 232)
- RPAIN (RPA interacting protein)
- HNRNPH1 (heterogeneous nuclear ribonucleoprotein H1)
- MGST1 (microsomal glutathione S-transferase 1)
- TMEM71 (transmembrane protein 71)
- LGALS8 (galectin 8)
- RUBCNL (rubicon like autophagy enhancer)
- MED18 (mediator complex subunit 18)
- LYLDT1 (lysosomal-lipid droplet tether 1)
- FGFR1OP2 (FGFR1 oncogene partner 2)
- DNAJA4 (DnaJ heat shock protein family (Hsp40) member A4)
- MCCC1 (methylcrotonyl-CoA carboxylase subunit 1)
- ATF3 (activating transcription factor 3)
- PLXNA3 (plexin A3)
- ZNF829 (zinc finger protein 829)
- HS6ST1 (heparan sulfate 6-O-sulfotransferase 1)
- SVIL (supervillin)
- TMEM201 (transmembrane protein 201)
- STEEP1 (STING1 ER exit protein 1)
- FCHO2 (FCH and mu domain containing endocytic adaptor 2)
- PRF1 (perforin 1)
- RAB39A (RAB39A, member RAS oncogene family)
- IL24 (interleukin 24)
- ANXA3 (annexin A3)
- ITGAX (integrin subunit alpha X)
- PHF24 (PHD finger protein 24)
- TSLP (thymic stromal lymphopoietin)
- ZNF280B (zinc finger protein 280B)
- HSPA1B (heat shock protein family A (Hsp70) member 1B)
- PPP1R3E (protein phosphatase 1 regulatory subunit 3E)
- CDH19 (cadherin 19)
- DDX60L (DExD/H-box 60 like)
- CADM2 (cell adhesion molecule 2)
- ITGB2 (integrin subunit beta 2)
- PYY (peptide YY)
- HMOX1 (heme oxygenase 1)
- ITGB1 (integrin subunit beta 1)
- ZFHX3 (zinc finger homeobox 3)
- DNAJB1 (DnaJ heat shock protein family (Hsp40) member B1)
- ZNF536 (zinc finger protein 536)
